Organism: Mus musculus
Source: MSigDB 2026.2.Mm, Mammalian Phenotype Ontology

Members (47):
- Nr5a2 (nuclear receptor subfamily 5, group A, member 2)
- Abcb4 (ATP-binding cassette, sub-family B member 4)
- Gcgr (glucagon receptor)
- Nr0b2 (nuclear receptor subfamily 0, group B, member 2)
- Pex1 (peroxisomal biogenesis factor 1)
- Nr1d1 (nuclear receptor subfamily 1, group D, member 1)
- Scp2 (sterol carrier protein 2, liver)
- Mir122 (microRNA 122)
- Nr1h3 (nuclear receptor subfamily 1, group H, member 3)
- Tlr4 (toll-like receptor 4)
- Klb (klotho beta)
- Ift88 (intraflagellar transport 88)
- Pnlip (pancreatic lipase)
- Sox17 (SRY (sex determining region Y)-box 17)
- Atp10a (ATPase, class V, type 10A)
- Slc10a1 (solute carrier family 10 (sodium/bile acid cotransporter family), member 1)
- Hsd17b4 (hydroxysteroid (17-beta) dehydrogenase 4)
- Gramd1c (GRAM domain containing 1C)
- Nr1h4 (nuclear receptor subfamily 1, group H, member 4)
- Cyp7a1 (cytochrome P450, family 7, subfamily a, polypeptide 1)
- Hsd3b7 (hydroxy-delta-5-steroid dehydrogenase, 3 beta- and steroid delta-isomerase 7)
- Pcsk9 (proprotein convertase subtilisin/kexin type 9)
- Sik3 (SIK family kinase 3)
- Atp8b1 (ATPase, class I, type 8B, member 1)
- Mboat4 (membrane bound O-acyltransferase domain containing 4)
- Cyp8b1 (cytochrome P450, family 8, subfamily b, polypeptide 1)
- Cyp2a12 (cytochrome P450, family 2, subfamily a, polypeptide 12)
- Fabp6 (fatty acid binding protein 6)
- Cyp27a1 (cytochrome P450, family 27, subfamily a, polypeptide 1)
- Pon3 (paraoxonase 3)
- Cckar (cholecystokinin A receptor)
- Slc13a1 (solute carrier family 13 (sodium/sulfate symporters), member 1)
- Slco3a1 (solute carrier organic anion transporter family, member 3a1)
- Cyth3 (cytohesin 3)
- Cyp2c70 (cytochrome P450, family 2, subfamily c, polypeptide 70)
- Stard10 (StAR related lipid transfer domain containing 10)
- Pex10 (peroxisomal biogenesis factor 10)
- Gpbar1 (G protein-coupled bile acid receptor 1)
- Cd4 (CD4 antigen)
- Abcc3 (ATP-binding cassette, sub-family C member 3)
- Slc10a2 (solute carrier family 10, member 2)
- Kmt2d (lysine (K)-specific methyltransferase 2D)
- Ncoa6 (nuclear receptor coactivator 6)
- Pctp (phosphatidylcholine transfer protein)
- Abcb11 (ATP-binding cassette, sub-family B member 11)
- Arv1 (ARV1 homolog, fatty acid homeostasis modulator)
- Slc51a (solute carrier family 51, alpha subunit)

Gene set: MP_ABNORMAL_BILE_SALT_HOMEOSTASIS
anomaly in the processes involved in the maintenance of an internal equilibrium of the steroid salts derived from cholesterol in the liver, produced as bile acids and secreted in the biliary system as bile salts; these play an important role in the digestion and absorption of fats
Exact source: MP:0005365
